Organism: Mus musculus
Source: CellMarker 2.0
Tissue: Lymphoid tissue
Condition: normal

Marker genes (2):
- Ptprc (protein tyrosine phosphatase receptor type C): reported as B220; experiment (PMID 15712182); review (PMID 32128842)
- Cd19 (CD19 antigen): review (PMID 32128842)

Cell type: B cell, Lymphoid tissue
Cell Ontology: CL:0000236
Papers: Targeted Apoptosis of Ductular Reactive Cells Reduces Hepatic Fibrosis in a Mouse Model of Cholestasis. Hepatology (Baltimore, Md.) 2020 (PMID 32128842) | The CD45 isoform B220 identifies select subsets of human B cells and B-cell lymphoproliferative disorders. Human pathology 2005 (PMID 15712182)
